Organism: Homo sapiens
Source: KEA3, ARCHS4.coexp library
Content: genes co-expressed with the kinase across public RNA-seq samples

Co-expressed genes (300):
ABHD4, ABLIM3, ACRBP, ACTB, ACTN1, ACVR1, ADIPOR1, AGBL5, AGPAT1, ALOX12, ANO6, ANXA5, AP2M1, AQP10, ARF1, ARHGAP18, ARHGAP6, ARL6IP5, ARMCX6, ARPC1B, ARPC4, ARPC5, ATP6V0E1, BANK1, BCAP31,
BEND2, BMP6, BPIFB3, CA2, CABP5, CAPN1, CAPZB, CARD19, CAVIN2, CAVIN3, CCDC175, CCDC92, CCND3, CD226, CDC14B, CDKN2D, CETP, CFAP161, CHMP6, CLEC1B, CLIC1, CMPK1, CMTM5, CORO1C, CPNE5,
CTDSPL, CTSA, CXCR2P1, CYB5R1, CYB5R3, DAB2, DAD1, DAP, DAPP1, DDX11L1, DDX11L10, DDX11L2, DDX11L9, DERA, DOK2, DYTN, E2F6P4, EFHC2, EGF, EHD3, ELK3, ELOVL7, EMC3, EMP3, ENDOD1,
ENKUR, ESAM, F13A1, F2R, FAXDC2, FERMT3, FKBP1A, FRMD3, GASK1A, GCOM1, GET3, GFI1B, GGTA1P, GLYATL1P1, GMPR, GNG11, GP1BA, GP1BB, GP5, GP6, GP9, GPR55, GPX1, GPX4, GRAP2,
GRB14, GSTA6P, GSTO1, GUCY1B1, H2AC6, H3C10, HACD4, HBQ1, HEXIM2, HSD17B3, IKBKG, ITGA2B, ITGB3, ITGB5, KCTD20, KIF28P, KIF2A, LAMTOR1, LEPROT, LGALS12, LGALSL, LIMS1, LIMS3, LRRC32, LSM1,
LSMEM1, LTBP1, LY6G6D, LY6G6E, LY6G6F, MAP3K7CL, MARCHF2, MAX, MCUR1, MEIS3P2, METTL21EP, MFAP3L, MFSD1, MFSD2B, MGLL, MINDY1, MIR1199, MLH3, MMD, MOB2, MPP1, MSANTD3, MTFR1L, MTPN, MYL12A,
MYL6, MYL9, MYLK, MYZAP, NAPA, NAT8B, NCBP2L, NCK2, NCOA4, NDUFAF3, NEXN, NT5C3A, NT5M, OAZ1, OR2B6, OR2W3, OST4, OSTF1, P2RX1, PADI4, PCGF5, PDE5A, PDLIM1, PDLIM7, PDZK1IP1,
PEAR1, PF4, PF4V1, PGRMC1, PHETA2, PIP4P2, PLA2G12A, PLAAT1, PLEKHA8P1, PLEKHO1, PLIN3, PPBP, PPBPP2, PPP1R14A, PRDX6, PRKAR2B, PROS1, PRUNE1, PSTPIP2, PTCRA, PTGS1, PTP4A2P2, PTPN18, RAB1B, RAB27B,
RAB31, RAB32, RAB37, RAB4A, RAB8A, RAP1B, RASA3, RD3L, RGS10, RGS18, RGS6, RHOA, RHOBTB1, RHOC, RNF11, RPA1, RPL23AP7, RRM2P3, RSU1, RUFY1, SAMD14, SCFD2, SCGB1C1, SCGB1C2, SELP,
SH3BGRL, SH3BGRL2, SH3BGRL3, SKAP2, SLA2, SLC10A3, SLC24A3, SLC35D3, SLFN14, SMIM3, SMIM5, SMOX, SMPD4P1, SNAP23, SNN, SPARC, SPDYC, SPOCD1, SPX, ST3GAL3, STOM, STXBP2, SUSD1, TAF10, TAGLN,
TAGLN2, TALDO1, TAX1BP3, TGFB1, TGFB1I1, THEM5, TLN1, TLR5, TMBIM1, TMEM140, TMEM158, TMEM185A, TMEM219, TMEM40, TMEM50A, TMEM91, TMSB4Y, TNFSF4, TPM4, TPST2, TRAPPC1, TRAPPC3L, TRBV7-5, TREML1, TRIM40,
TRIM58, TRPC2, TSPAN33, TUBA4A, TUBA8, TUBB1, TWF2, UBL4A, UBXN11, UXS1, VAMP7, VCL, VEPH1, VN1R110P, VSIG2, WBP2, WDR1, WHAMMP2, WIPF1, XK, XPNPEP1, YIF1B, ZGLP1, ZNF185, ZYX

Kinase: ILK (integrin linked kinase)
